MP_INCREASED_PLACENTA_WEIGHT
Mus musculus, MSigDB 2026.2.Mm, Mammalian Phenotype Ontology

increase in the weight of the organ of metabolic interchange between fetus and mother

Exact source: MP:0004920

Members (14):
Gpc3, Cdkn1c, Hdac8, Igf2r, Ghr, Nrk, Nipbl, Phlda2, H19, Esx1, Mir127, Plac1, Igf2, Rtl1
